actin filament bundle assembly
Rattus norvegicus, Gene Ontology annotations

The assembly of actin filament bundles; actin filaments are on the same axis but may be oriented with the same or opposite polarities and may be packed with different levels of tightness.

Identifier: GO:0051017
Parent terms: is a cellular component assembly; is a actin filament bundle organization
Child terms with annotated genes: contractile actin filament bundle assembly (21); parallel actin filament bundle assembly (9); actin rod assembly (2)
Aspect: biological process
Evidence codes: IBA biological aspect of ancestor; IDA direct assay; IEA electronic annotation; IMP mutant phenotype; ISO sequence orthology; ISS sequence or structural similarity; NAS non-traceable author statement

Genes annotated directly (20):
- Aif1 (allograft inflammatory factor 1): acts upstream of or within, ISO | involved in, ISS; IBA; ISO
- Baiap2 (BAR/IMD domain containing adaptor protein 2): acts upstream of or within, ISO | involved in, ISS; IBA; ISO
- Cald1 (caldesmon 1): involved in, IDA PMID:3384851; IBA
- Cnp (2',3'-cyclic nucleotide 3' phosphodiesterase): involved in, ISS (part of myelin maintenance)
- Dpysl3 (dihydropyrimidinase-like 3): involved in, IDA PMID:16181627
- Eps8 (EGFR pathway substrate 8, signaling adaptor): acts upstream of or within, ISO | involved in, ISS; ISO
- Espn (espin): acts upstream of or within, ISO | involved in, NAS PMID:8799813
- Ezr (ezrin): involved in, ISS; ISO
- Fam107a (family with sequence similarity 107, member A): involved in, ISS; IBA; ISO
- Fscn1 (fascin actin-bundling protein 1): acts upstream of or within, ISO | involved in, IDA PMID:8769857; IBA; IEA; ISO
- Lcp1 (lymphocyte cytosolic protein 1): acts upstream of or within, ISO | involved in, IEA; ISO
- Lima1 (LIM domain and actin binding 1): involved in, ISS; IBA; ISO
- Myh10 (myosin heavy chain 10): involved in, IMP PMID:22992457; IEA
- Myh11 (myosin heavy chain 11): involved in, IEA
- Myh9 (myosin, heavy chain 9): involved in, IMP PMID:22992457; IEA
- Myo1b (myosin Ib): involved in, IDA PMID:15475577
- Pawr (pro-apoptotic WT1 regulator): involved in, IDA PMID:16229834
- Pls1 (plastin 1): involved in, IEA
- Pls3 (plastin 3): involved in, IEA; IBA
- Shroom1 (shroom family member 1): involved in, IBA; IEA; ISO

Genes annotated directly: involved in, IBA (6):
Aif1l Fscn3 Baiap2l1 Fscn2 Espnl Limd2

Genes annotated directly: acts upstream of or within, ISO (8):
- Gas7 (growth arrest specific 7)
- Triobp (TRIO and F-actin binding protein)
- Pcdh15 (protocadherin related 15)
- Fmn2 (formin 2)
- Ush1c (USH1 protein network component harmonin)
- Arpin (actin-related protein 2/3 complex inhibitor)
- Abl2 (ABL proto-oncogene 2, non-receptor tyrosine kinase)
- Diaph3 (diaphanous-related formin 3)

Genes annotated directly: involved in, ISO (12):
- Coro1b (coronin 1B)
- Lims1 (LIM zinc finger domain containing 1)
- Rhod (ras homolog family member D)
- Add2 (adducin 2)
- Parva (parvin, alpha)
- Ilk (integrin-linked kinase)
- Actn1 (actinin, alpha 1)
- Marcks (myristoylated alanine rich protein kinase C substrate)
- Add1 (adducin 1)
- Swap70 (switching B-cell complex subunit SWAP70)
- Dmtn (dematin actin binding protein)
- Actn4 (actinin alpha 4)

Shown not to apply (2):
- Shroom2 (shroom family member 2): involved in, ISO
- Dbnl (drebrin-like): acts upstream of or within, ISO

Further genes annotated to more specific terms (27):
Arrb1 Cul3 Dnm2 Eln Fam171a1 Fhdc1 Fmn1 Hsp90b1 Itgb5 Kctd13 Luzp1 Myl9 Myo1a Pdlim1 Pdxp Phactr1 Ptk2b Rhoa Sorbs1 Spag6l Spire1 Spire2 Src Srf Tnfaip1
Zeb2 Zyx
